Disease: Harel-Yoon syndrome
Species: Homo sapiens
Database: GenCC gene-disease validity submissions
Identifier: MONDO:0014958

Genes (1):
- ATAD3A (ATPase family AAA domain containing 3A): moderate (autosomal dominant, Ambry Genetics); definitive (autosomal dominant, Ambry Genetics); definitive (semidominant, Illumina) PMID:20154147 PMID:23372768; strong (autosomal dominant, Labcorp Genetics (formerly Invitae)) PMID:27640307 PMID:28158749; 5 more
